Gene list: Anemia
Species: Homo sapiens
Database: Enrichr library MAGMA Drugs and Diseases
Set type: genes mapped to variants associated with a trait
Resource: https://github.com/nybell/drugsets/tree/main/DATA/GENESETS

Genes (34):
MYC, TET2, THPO, TAGLN, DNMT1, PLAU, IDH1, IL11, ABL1, TYMS, MGMT, FLT3, LIF, GSTP1, RORC, SMAD3, DNMT3A, NFE2L2, AR, HTT, CD247, TRIT1, ALDH1A1, GATA2, ATAD5,
HBB, TG, GGT1, GMNN, NR3C1, AFP, CDA, TP53, ASXL1
